Organism: Homo sapiens
Source: Enrichr library Rare Diseases AutoRIF ARCHS4 Predictions
Set type: genes associated with a disease
Resource: https://amp.pharm.mssm.edu/geneshot/

Genes (200):
SH3PXD2A PFKFB3 GAS6 H6PD COL1A2 ABCC1 RECK VASN COL6A1 USP53 TLN1 TRAM2 FSTL1 KIF13A PLXNA1 EVC SOCS3 FNDC3B NFKB2 PALM2AKAP2 SH3PXD2B PTX3 NTN4 FKBP9 SERPINB2
PARVA DSE ARHGAP10 TNIP1 COL5A2 ICAM1 EHD1 CDH11 CLIC4 ADAM9 IGF2R FLNA LAMB1 TBC1D2B SBNO2 GPC1 ACTN1 HELZ2 PXDC1 CNOT12 COL6A2 AFF4 IL6ST ADGRA2 IRS1
SEC61A1 SYDE1 PXDN IGFBP4 COL16A1 PCOLCE ADAMTS1 PAMR1 CCDC80 ARHGAP31 NIBAN2 CALD1 UBR4 CXCL3 NFAT5 LAMA4 MXRA5 OSMR MYH9 FBLN2 ZDHHC5 MYLK TSPAN4 ARHGEF11 SNTB2
EXT1 CRIM1 CHPF2 COL12A1 MAP3K6 TAGLN MXRA8 LAMP1 MYL9 TNS3 DDR2 SASH1 HEG1 CDC42BPB PDCD1LG2 SGSH VPS13D SNX33 TRIP12 LRP1 NID2 ATP13A3 STC2 LOXL1 ARHGAP35
ADAMTS2 MPRIP COL1A1 ITGB1 MMP2 SPSB1 MMP19 THBS1 MFGE8 PDGFRB COL5A1 HUWE1 AHNAK ZC3H12A ZC3H7B SUPT6H HDLBP MYO1C FBN1 SSC5D LOXL2 PLXNB2 TRAF1 CKAP4 PCDHGB5
EHD2 MYO1E MRGPRF TIMP2 AHRR PTK7 ZNF469 SNX9 TMTC1 ABL1 MAPKAPK2 EFEMP2 BCL9L TPM4 CYTH3 NID1 COL3A1 FKBP10 MMP14 NEK7 SPHK1 TRIO MRC2 DENND5A KIRREL1
BMP1 NCOR2 ADAM33 EPG5 CIC LTBP2 MYOF TNRC18 COL6A3 NFKB1 SEC16A ATP2B4 CEMIP LAMC1 MYO9B PTGS2 NDST1 IL1R1 CAVIN1 FOSL2 SRC CD44 GPR107 NIPAL4 NFATC4
SERPINH1 MACF1 IER3 DOT1L FRMD6 SLC12A4 DRAM1 LAMB2 KANK2 CD276 FN1 CD248 TWIST2 ADM PRRX1 TEAD1 ANKRD52 ARHGEF17 EMILIN1 SOD2 AMPD3 MICALL1 GNS METRNL IL1B

Gene set: Lateral meningocele syndrome
